Organism: Rattus norvegicus
Source: Gene Ontology annotations
Aspect: biological process
Evidence codes: IBA biological aspect of ancestor; IEA electronic annotation; ISO sequence orthology

Genes annotated directly (6):
- Kcnq1 (potassium voltage-gated channel subfamily Q member 1): involved in, ISO
- Kcnh6 (potassium voltage-gated channel subfamily H member 6): involved in, IBA
- Kcnh2 (potassium voltage-gated channel subfamily H member 2): involved in, IBA; ISO
- Kcne1 (potassium voltage-gated channel subfamily E regulatory subunit 1): involved in, ISO
- Kcnj2 (potassium inwardly-rectifying channel, subfamily J, member 2): involved in, IEA; ISO
- Kcnd3 (potassium voltage-gated channel subfamily D member 3): involved in, IEA

Further genes annotated to more specific terms (10):
- Dlg1 (discs large MAGUK scaffold protein 1)
- Kcnj5 (potassium inwardly-rectifying channel, subfamily J, member 5)
- Kcnn2 (potassium calcium-activated channel subfamily N member 2)
- Kcne3 (potassium voltage-gated channel subfamily E regulatory subunit 3)
- Scn2b (sodium voltage-gated channel beta subunit 2)
- Kcne5 (potassium voltage-gated channel subfamily E regulatory subunit 5)
- Kcne4 (potassium voltage-gated channel subfamily E regulatory subunit 4)
- Kcna5 (potassium voltage-gated channel subfamily A member 5)
- Kcnj8 (potassium inwardly-rectifying channel, subfamily J, member 8)
- Kcne2 (potassium voltage-gated channel subfamily E regulatory subunit 2)

GO term: membrane repolarization during cardiac muscle cell action potential
The process in which ions are transported across a membrane such that the cardiac muscle cell plasma membrane potential changes in the direction from the positive membrane potential at the peak of the action potential towards the negative resting potential.
Identifier: GO:0086013
Parent terms: is a membrane repolarization during action potential; is a cardiac muscle cell membrane repolarization; part of cardiac muscle cell action potential
Child terms with annotated genes: membrane repolarization during bundle of His cell action potential (1); membrane repolarization during SA node cell action potential (1); membrane repolarization during atrial cardiac muscle cell action potential (4); membrane repolarization during ventricular cardiac muscle cell action potential (11)
